# age associated fluorescence increased WBPhenotype:0000467

Organism: Caenorhabditis elegans
Source: WormEnrichr library RNAi Phenotypes WormBase 2018
Set type: genes associated with a phenotype

Genes (89):
aak-2, aakb-1, aakb-2, acs-20, agmo-1, alg-2, algn-2, arl-8, bud-31, bus-4, bus-8, bus-8A, C14A4.9, C26B9.3, C34C12.1, cbp-1, cbp-2, cbp-3, ccnk-1, ccr-4, cdgs-1, cel-1, cit-1.2, cua-1, cyp-42A1,
daf-16, F33H2.8, F37C4.4, F40C5.2, F40G12.7, F52C6.2, glf-1, gtf-2F1, hgap-2, hif-1, his-71, hpk-1, hpo-31, hsf-1, hsp-6, ints-1, lbp-4, lbp-6, lbp-9, let-522, let-653, lin-40, lmn-1, lpr-5, lsm-7,
M57.2, mboa-1, mcm-2, mdt-15, mgrn-1, mlt-3, mvk-1, mxl-2, npl-4.1, npl-4.2, npp-2, nstp-3, prdx-2, prdx-3, ptr-23, R12B2.13, R12B2.6, rhi-1, rif-1.2, rsr-2, sacm-1L, sdc-2, smk-1, smn-1, spl-1,
T19B10.2, top-1, ubh-1, ufd-1, ulp-1, usp-48, vps-16, vps-22, vps-33.1, vps-36, vrk-1, wwp-1, Y47H9C.9, Y61A9LA.12
